mmu04260 Cardiac muscle contraction
Mus musculus, miEAA, miRWalk Pathways mature

microRNAs (21):
- mmu-miR-17-5p
- mmu-miR-425-5p
- mmu-miR-223-3p
- mmu-miR-19b-3p
- mmu-miR-124-3p
- mmu-miR-324-3p
- mmu-miR-26a-5p
- mmu-miR-541-5p
- mmu-miR-340-5p
- mmu-miR-7b-5p
- mmu-miR-15a-5p
- mmu-miR-149-5p
- mmu-miR-205-5p
- mmu-miR-9-5p
- mmu-miR-181a-5p
- mmu-miR-30e-5p
- mmu-miR-301b-3p
- mmu-miR-24-3p
- mmu-let-7b-5p
- mmu-miR-1a-3p
- mmu-miR-190a-5p
